Compound: AEE788
Species: Homo sapiens
Database: DGIdb

Targets (4):
- EGFR (epidermal growth factor receptor): inhibitor; GuideToPharmacology, MyCancerGenome
- ERBB4 (erb-b2 receptor tyrosine kinase 4): inhibitor; GuideToPharmacology
- ERBB2 (erb-b2 receptor tyrosine kinase 2): inhibitor; GuideToPharmacology, MyCancerGenome
- KDR (kinase insert domain receptor): inhibitor; GuideToPharmacology, MyCancerGenome
